T8 annulus fibrosus
Mus musculus, Alliance of Genome Resources curated wild-type expression

Identifier: EMAPA:19513
Parent terms: is a annulus fibrosus; part of T8 intervertebral disc
Aspect: anatomical structure

Genes expressed here (1):
- Cdh2 (cadherin 2): (TS23, RNA in situ) PMID:21267068
